Ferguson-Bonni neurodevelopmental syndrome
Danio rerio, Alliance of Genome Resources disease annotations

A syndromic intellectual disability characterized by global developmental delay, impaired intellectual development, and hypotonia with early motor delay that has material basis in homozygous mutation in the ANAPC7 gene on chromosome 12q24.

Identifier: DOID:0070677
Synonyms: FERBON
Parent terms: is a autosomal recessive disease; is a syndromic intellectual disability; is a Muscle Hypotonia
Evidence codes: IEA electronic annotation

Associated genes (1):
- anapc7 (anaphase promoting complex subunit 7): implicated via orthology, IEA based on ANAPC7 (Hsa), Anapc7 (Mmu)
